Congenital Atresia Of Pulmonary Valve
Homo sapiens, Harmonizome dataset DisGeNET Gene-Disease Associations

Link: https://www.disgenet.org/browser/0/1/0/C0242855
Set type: disease
Association: gene-disease associations curated from genetic association studies
Measurement: genetic association by data aggregation from genome-wide association and other genetic association studies

Genes (11):
NODAL, GDF1, FN1, TTC7A, PIGL, CHDH, GATA4, FOXF1, POLA1, STPG4, ISL1
